Organism: Saccharomyces cerevisiae S288C
Source: Alliance of Genome Resources disease annotations
Evidence codes: IEA electronic annotation

Associated genes (1):
- PKC1 (protein kinase C): implicated via orthology, IEA based on PRKCA (Hsa)

Further genes annotated to more specific terms (1):
MUP1

Disease: large cell carcinoma
A carcinoma that is composed of large, monotonous rounded or overtly polygonal-shaped cells with abundant cytoplasm.
Identifier: DOID:4552
Synonyms: large cell carcinomas
Parent terms: is a carcinoma
Child terms with annotated genes: large cell neuroendocrine carcinoma (1); lung large cell carcinoma (1)
